PMID20462760C22
Homo sapiens, Probes & Drugs

Targets (4):
- NEK7 (NIMA related kinase 7): inhibitor
- NEK6 (NIMA related kinase 6): inhibitor
- ROCK2 (Rho associated coiled-coil containing protein kinase 2): inhibitor; biochemical pActivity 7.72
- ROCK1 (Rho associated coiled-coil containing protein kinase 1): inhibitor; biochemical pActivity 7.41
